ZNF211 (zinc finger protein 211)
Homo sapiens, ChEA3 tissue library, lymphatic

Content: genes co-expressed with the factor in samples of this tissue

Co-expressed genes (300):
ZNF671 ZNF600 ITFG2 SNX20 HNRNPA1L2 AP1G2 ZNF548 SETD4 AGAP2 IL27RA TRIM52 RBL2 SNAI3 ZNF573 AP000347.2 ZNF224 EML4 ITGAL NLRC3 LRRC37B BTN3A2 MIS12 DGKA CYLD EMB
TRAF3IP3 DYRK2 ZNF836 PCED1B RP11-488L18.4 IKZF5 TMEM63A RP11-335G20.7 CDC14A ZFP3 OSBPL7 KCTD13 ZBED5 ZNF140 INTS6L METTL17 TSSK4 CTD-2575K13.6 CCDC91 CARD8 PRKXP1 ANKRD18EP HACD4 AP4B1 OSGEPL1
SMARCAL1 SMG1P2 ZNF529 BTN3A3 CTRL AFG3L1P PAN3 PTPN22 TRAC MTMR8 RHOF RSRP1 ATXN7L3B MGAT4A RP11-727F15.14 ZKSCAN4 TRAF5 RBM5 ZKSCAN7 RGL4 P2RY8 ZNF354A ZNF44 USPL1 IST1
GOLGA8B RCAN3 GPR55 JAK3 BTN2A1 DEF6 GTF3C2 TMOD4 NKTR PRPF38B SH3GL1P1 EXOSC10 GVINP1 NBPF12 USP21 NBPF8 RP11-384K6.6 NCBP3 ZSCAN25 NPIPA5 ERMN RP11-278C7.1 STK38 ASS1P1 PHKG2
GIMAP7 GPR171 SENP7 RASSF5 GPR174 KRT8P33 GPR65 ST8SIA1 CICP14 EXOC8 ELMO2 RP11-33B1.1 AC002429.5 RP11-75L1.2 IL16 GIT2 CCNT2 TRMO STK4 RRN3P1 ZNF37BP IRAK4 ZNF615 SAXO6 PPIE
NBPF11 CD48 ADCY10P1 LRRC37A2 ZCCHC8 ARK2N UCP3 CCDC88C TESPA1 ARAP2 SLC5A2 HLA-K DENND1C KRT18P31 FGD3 ZSCAN32 MCM3AP HMGN4 DIS3L2 DIS3L KLRC4-KLRK1 RP11-478C6.2 NPIPB5 GPR83 PPWD1
MRPS31 RRN3P2 PIGL C16orf54 IK ANXA2R ZNF655 POLR1H CH17-472G23.4 ZNF75D EPC1 PYHIN1 C21orf91 SP110 C5orf58 ERCC8 NSUN6 CHTOP PGBD2 ZNF700 WIPF1 CDC42SE1 MADD MON1B TRGV10
SCML4 MTERF1 EZH1 MFSD8 LEPROTL1 RRN3P3 TTC17 BIN2 VPS33B TNFRSF10A HSD17B7P2 GTF2IP13 NT5DC1 EID3 ZNF831 ZNF432 LDHAL6CP SPOCK2 TMEM209 CCR6 RP11-705C15.2 AC006978.6 SLC25A1P5 MTERF4 DNASE1
RP11-1094M14.8 ZNF333 APOBEC3G C11orf21 ZBTB40 CEP43 TRAF1 RP11-62H7.2 RBM4B ZBTB35 NPIPP1 PLCXD2 ZNF232 RABGAP1L CYTH1 RNF19A CD7 ZNF304 OCM ARHGAP30 POC5 LINS1 TNFAIP8 CASP8 AC241585.1
RP11-402J7.2 ZNF586 KLHL28 IL23A RP11-266L9.4 KLF12 IL7R THEM4 ZBTB1 PRSS3P1 LAX1 RTKN2 ZNF345 CLUHP3 CASS4 PIK3CD ATF7IP2 SLAMF6 MED28 C11orf65 SP4 HLA-F TMEM161B APOBEC3D RAB39B
MDC1 ZNF33A U82670.9 ABHD15 TRIM39 ARIH1 VRK3 KLRK1 SPNS3 TNFAIP3 RP11-271K11.5 CCDC66 ZNF691 PLA2G6 CCDC97 MITD1 ZNF879 BTG1P1 HDHD2 ZNF890P MARCHF8 KRT8P50 CLEC2D GPR132 SLC7A6
PLCL2 AP000347.4 AC245100.1 SPN TCP10L GPATCH3 LRRC37A RNF166 LRRC37A6P RHOXF2B FAM231D ZNF317 ALKBH1 YIPF4 PRKCQ RABL2A ZNF80 SEPTIN7P9 BCDIN3D GOLGA6L9 DDHD1 KCTD7 SHISAL2A BTN3A1 CLEC2B
